EEC syndrome
Xenopus laevis, Alliance of Genome Resources disease annotations

A syndrome characterized by ectrodactyly, ectodermal dysplasia, and orofacial clefts (cleft lip-palate).

Identifier: DOID:0060782
Synonyms: cleft lip-cleft palate-lobster claw deformity syndrome; ectrodactyly-cleft lip/palate syndrome; ectrodactyly, ectodermal dysplasia, and cleft lip-palate syndrome; ectrodactyly-ectodermal dysplasia-clefting (EEC) syndrome; ectrodactyly-ectodermal dysplasia-clefting syndrome; Rudiger syndrome 1
Parent terms: is a autosomal dominant disease; is a ectodermal dysplasia; is a syndrome; is a cleft palate; is a cleft lip
Child terms with annotated genes: ectrodactyly, ectodermal dysplasia, and cleft lip-palate syndrome 3 (2)
Evidence codes: IEA electronic annotation

Associated genes (2):
- tp63.L (tumor protein p63 L homeolog): implicated via orthology, IEA based on TP63 (Hsa)
- tp63.S (tumor protein p63 S homeolog): implicated via orthology, IEA based on TP63 (Hsa)
